microRNA set: DNA-binding transcription activator activity (GO:0001216)
Species: Mus musculus
Database: miEAA, GO Annotations indirect mature

microRNAs (55):
- mmu-let-7b-5p
- mmu-miR-101a-3p
- mmu-miR-101b-3p
- mmu-miR-106a-5p
- mmu-miR-107-3p
- mmu-miR-10a-5p
- mmu-miR-10b-5p
- mmu-miR-122-5p
- mmu-miR-124-3p
- mmu-miR-125b-1-3p
- mmu-miR-126a-3p
- mmu-miR-126a-5p
- mmu-miR-128-3p
- mmu-miR-129-5p
- mmu-miR-144-3p
- mmu-miR-155-5p
- mmu-miR-15a-5p
- mmu-miR-17-3p
- mmu-miR-181a-5p
- mmu-miR-182-5p
- mmu-miR-199a-5p
- mmu-miR-1a-3p
- mmu-miR-1b-5p
- mmu-miR-20b-5p
- mmu-miR-210-3p
- mmu-miR-22-3p
- mmu-miR-24-3p
- mmu-miR-27a-5p
- mmu-miR-297b-3p
- mmu-miR-3064-3p
- mmu-miR-3065-5p
- mmu-miR-31-5p
- mmu-miR-320-3p
- mmu-miR-329-3p
- mmu-miR-342-3p
- mmu-miR-351-5p
- mmu-miR-362-3p
- mmu-miR-377-3p
- mmu-miR-449a-5p
- mmu-miR-466a-3p
- mmu-miR-466b-3p
- mmu-miR-466c-3p
- mmu-miR-466d-3p
- mmu-miR-466e-3p
- mmu-miR-466f-3p
- mmu-miR-466i-3p
- mmu-miR-466m-3p
- mmu-miR-466o-3p
- mmu-miR-466p-3p
- mmu-miR-467b-5p
- mmu-miR-467e-5p
- mmu-miR-467g
- mmu-miR-467h
- mmu-miR-5101
- mmu-miR-717
